Organism: Rattus norvegicus
Source: Alliance of Genome Resources disease annotations
Evidence codes: IEA electronic annotation

Associated genes (1):
- Ppip5k2 (diphosphoinositol pentakisphosphate kinase 2): implicated via orthology, IEA based on PPIP5K2 (Hsa)

Disease: autosomal recessive nonsyndromic deafness 100
An autosomal recessive nonsyndromic deafness characterized by prelingual onset of profound sensorineural deafness without vestibular involvement that has material basis in homozygous or compound heterozygous mutation in the PPIP5K2 gene on chromosome 5q21.1.
Identifier: DOID:0111638
Synonyms: autosomal recessive deafness 100; DFNB100; HEARING LOSS, AUTOSOMAL RECESSIVE 100; PPIP5K2-RELATED CONDITION
Parent terms: is a autosomal recessive nonsyndromic deafness
